# SP100 (SP100 nuclear body protein)

Organism: Homo sapiens
Source: ChEA3 tissue library, skin
Content: genes co-expressed with the factor in samples of this tissue

Co-expressed genes (300):
XAF1, SLFN12L, TFPI, GBP4, ARHGAP15, SSTR2, RP11-749H20.3, TCAF2, TMC2, CFAP69, SPATA6L, CYP46A1, TOGARAM2, MYLK3, MCF2L2, KLRD1, EFCAB12, EFHC1, CCDC122, SPP2, SLC38A6, ZNF471, ZNF37A, TRAPPC3L, FBXO15,
TPH2, ZDHHC15, ADAM32, FCRL5, KCNV1, CCDC169, FAM228B, ACSM2A, DELEC1, SZT2, AP002962.1, HTRA4, MGAT4C, HTN1, NXNL2, INTU, CSMD3, EYS, HLA-DQA1, GALR1, LHFPL5, TPRXL, RPS6KA5, TRIM22, CCDC144A,
LDHAL6CP, USP33, DDHD1, ATP10B, SPN, UNC13C, VPS13B, STARD8, HNRNPA1P54, LINC02898, KCNE4, RP11-455G16.1, ZNF480, CCDC30, REXO1L1P, KIR3DX1, ADH4, MTRFR, C4BPB, ZSCAN30, POTEC, ZC3H11D, EFCAB3, ASB4, LY9,
MX2, PGM5P2, PDE4DIP, MAB21L3, ACSM2B, CD226, SOD2, PHC3, PUS7L, FGF13, IQCF3, TMEM182, ZNF506, CHST12, TTL, ANKRD36BP2, RP11-47I22.4, USP8, TEX35, EFCAB6, TECRL, ALPK1, RP11-526A4.1, CLN5, ZNF26,
SERPINA10, MIPOL1, ASPA, GPR137C, ZNF37BP, PPP5D1P, NUGGC, FRK, HELB, ZC3H12D, RPAP2, RP11-307A17.2, LCLAT1, ASTN2, RPS4XP5, TTC6, PKD1L2, ATP9B, TCTN1, SLC14A2, TRIM69, ASB3, EPPIN, ODF2L, CYP2C9,
NOPCHAP1, APOOL, TBCK, DDX60L, ZNF280D, RHOH, PCDHA4, APOL6, RP11-484L7.2, ZNF382, TTC7B, TBC1D32, EPB41L4A, ZNF891, ZNF774, WFDC11, ADAMTSL3, ABCA9, SULT1B1, NEDD4, SLC25A45, CFLAR, OLA1P3, AGO3, CCDC90B,
SLC2A5, SPINK9, IKZF3, NPAP1, CA5A, SAG, HTN3, RP11-153M7.3, CHRNA7, CFAP251, GRAMD4P3, IGSF6, AC008565.1, MPV17L, ABCC9, CASP8, ZNG1C, TBC1D8B, MAPT, KYNU, KPNA5, NME7, BCO2, TRIM38, ZBTB8B,
KIAA1328, ATP5F1AP10, RP1-274L7.4, TMEM212, RCSD1, KLHL6, KIF6, STAT2, NPFFR1, OR4A14P, PARP14, KCNB1, ACOT11, C4orf36, APOBEC3G, SLC35E3, TAC4, PDE6A, CDKL5, A1BG, POU5F2, FSIP2, PARP15, KLRK1, COL28A1,
DACT3, OPHN1, XKR4, NOX5, ZNF19, KCNMB1, RGR, NIBAN3, DAPK2, LRRC74B, ZBTB25, SCART1, PLEKHA5, CSPG4P12, NAV3, C5AR2, FAM47E, TMEM78, RP11-44F14.1, AP3B2, LAIR1, SLC4A1AP, RP11-536C10.3, RIMS2, RNASEL,
RP11-169L17.3, HLA-L, OR11A1, CRPPA, N4BP2L2, HYKK, XRCC2, WDPCP, FCAR, ANKRD30B, FAM186A, BTN3A2, GLIPR1L2, ZNF493, IBA57, BEND2, FAM221A, ZNF829, PACRGL, RGSL1, CLEC7A, VAV1, NUDT9, KLHL33, NDUFV3,
CTCFL, TEX9, RP11-694O4.1, C2orf92, POLR1HASP, C2orf81, DNASE1, PTCHD1, PLEKHD1, RP5-1000K24.2, CYP3A5, CCR4, GPR155, TCF23, RP11-74M13.4, F2RL3, P2RX4, REL, OPRM1, AC073065.3, WHAMMP2, NLRC3, TPTE2P2, ZNF442, FER,
SCRG1, CLEC4E, TPK1, IFI44L, FRRS1L, PLEKHA3, C12orf76, NEK5, AP4S1, DTX3L, CNKSR3, SLC60A2, KCNJ6, ANKLE1, STARD9, PYHIN1, FGD2, SHISA9, NCMAP, OR51E2, CYB5R4, RIGI, MAS1, GOLGA6L22, DYNAP
